J7S155
Caenorhabditis elegans, GTRD 18.06

Method: at least one ChIP-seq meta-cluster of the factor in the promoter, -1000 to +100 bp from the transcription start site

Bound genes (138):
- 21ur-13979 (ncRNA)
- adr-1 (A-to-I RNA editing regulator adr-1)
- akap-17A (RRM domain-containing protein)
- anr-58 (ncRNA)
- atad-3 (ATPase family AAA domain-containing protein 3)
- atx-2 (Ataxin-2 homolog;Sm domain-containing protein)
- B0495.9 (uncharacterized protein)
- B0511.17 (DUF4283 domain-containing protein)
- B0523.6 (ncRNA)
- bag-1 (BAG family molecular chaperone regulator 1)
- C04A11.t1 (tRNA-Leu)
- C04G6.12 (ncRNA)
- C07H6.2 (E3 ubiquitin-protein ligase PPP1R11)
- C10C6.8 (ncRNA)
- C16A11.2 (CCDC93 N-terminal domain-containing protein;DUF4200 domain-containing protein)
- C16C10.4 (putative histone deacetylase complex subunit SAP18)
- C26B2.7 (Cytochrome c oxidase assembly protein COX14;Cytochrome c oxidase assembly protein COX20, mitochondrial)
- C27H5.9 (ncRNA)
- C27H6.5 (ncRNA)
- C33G3.12 (ncRNA)
- C33G3.t2 (tRNA-Lys)
- C34C12.9 (uncharacterized protein)
- C41C4.11 (ncRNA)
- C41C4.15 (ncRNA)
- C41C4.9 (uncharacterized protein)
- C46F11.4 (RNA helicase)
- C51F7.3 (ncRNA)
- C51F7.4 (ncRNA)
- chst-1 (Carbohydrate sulfotransferase chst-1)
- cpsf-1 (Cleavage/polyadenylation specificity factor A subunit C-terminal domain-containing protein;putative cleavage and polyadenylation specificity factor subunit 1)
- dnj-28 (J domain-containing protein)
- duo-3 (OTU domain-containing protein;ubiquitinyl hydrolase 1)
- ears-2 (Nondiscriminating glutamyl-tRNA synthetase EARS2, mitochondrial)
- ecps-1 (Proteasome component Ecm29 N-terminal domain-containing protein)
- eel-1 (HECT-type E3 ubiquitin transferase)
- eif-3.E (Eukaryotic translation initiation factor 3 subunit E)
- eif-3.I (Eukaryotic translation initiation factor 3 subunit I;Serine-threonine kinase receptor-associated protein)
- emb-1 (Anaphase-promoting complex subunit emb-1)
- exos-8 (Ribosomal RNA-processing protein 43)
- F15G9.8 (ncRNA)
- F15G9.t1 (tRNA-Ala)
- F15G9.t2 (tRNA-Ala)
- F20D12.10 (ncRNA)
- F22F1.6 (ncRNA)
- F22F1.9 (ncRNA)
- F22F1.t6 (tRNA-Met)
- F29B9.11 (Cytochrome c oxidase polypeptide VIIc)
- F30H5.4 (ncRNA)
- F36H1.17 (ncRNA)
- F38G1.t2 (tRNA-Asp)
- F39G3.3 (Histone H3-K79 methyltransferase)
- F55A11.10 (ncRNA)
- F55A11.11 (Phosphoglycerate mutase family protein)
- F55A11.13 (ncRNA)
- F56G4.6 (Rod_C domain-containing protein)
- fbxc-44 (F-box domain-containing protein)
- fib-1 (rRNA 2'-O-methyltransferase fibrillarin)
- H09I01.2 (ncRNA)
- H09I01.4 (ncRNA)
- hach-1 (3-hydroxyisobutyryl-CoA hydrolase, mitochondrial)
- idhg-1 (Isocitrate dehydrogenase)
- intk-1 (INTaKe)
- jmjd-1.2 (JmjC domain-containing protein;Lysine-specific demethylase 7 homolog)
- K01G5.10 (Haloacid dehalogenase-like hydrolase domain-containing protein 3)
- K10D2.5 (uncharacterized protein)
- K11H12.12 (ncRNA)
- K11H12.13 (ncRNA)
- K11H12.8 (Growth hormone-inducible transmembrane protein;Ilv operon leader peptide;uncharacterized protein)
- K12H4.5 (uncharacterized protein)
- lem-2 (LEM protein 2)
- lig-4 (DNA ligase IV)
- linc-82 (ncRNA)
- M01F1.9 (Arrestin_N domain-containing protein)
- mcm-3AP (PCI domain-containing protein)
- mdt-8 (Mediator of RNA polymerase II transcription subunit 8)
- mir-51 (ncRNA)
- mlcd-1 (Malonyl-CoA decarboxylase, mitochondrial)
- mrps-21 (Mitochondrial Ribosomal Protein, Small)
- mrps-28 (Mitochondrial Ribosomal Protein, Small)
- mtcu-2 (Protein MTO1 homolog, mitochondrial)
- mut-15 (MUTator)
- mys-1 (Histone acetyltransferase Tip60 homolog)
- nmad-1 (DNA N6-methyl adenine demethylase)
- npp-6 (NUP160 middle TPR domain-containing protein)
- npp-8 (Nucleoporin Nup133/Nup155-like C-terminal domain-containing protein;Nucleoporin Nup133/Nup155-like N-terminal domain-containing protein;Nucleoporin_N domain-containing protein)
- nrde-2 (Nuclear exosome regulator NRDE2)
- nsf-1 (Vesicle-fusing ATPase)
- piit-1 (BPTI/Kunitz inhibitor domain-containing protein)
- pola-1 (DNA polymerase)
- prp-19 (Pre-mRNA-processing factor 19)
- R01H5.2 (ncRNA)
- R01H5.t1 (tRNA-Thr)
- rae-1 (mRNA export factor rae-1)
- rnf-121 (E3 ubiquitin ligase rnf-121)
- rpl-15 (Large ribosomal subunit protein eL15)
- rpl-3 (Large ribosomal subunit protein uL3)
- sas-5 (Spindle assembly abnormal protein 5)
- snr-1 (Small nuclear ribonucleoprotein Sm D3)
- snx-13 (PX domain-containing protein;PXA domain-containing protein;Sorting nexin-13)
- spcs-3 (Signal peptidase complex subunit 3)
- spd-5 (Spindle-defective protein 5)
- spe-48 (UBA domain-containing protein)
- spgt-1 (Defect at low temperature protein 1)
- sre-1 (Serpentine receptor class epsilon-1)
- sre-23 (Serpentine Receptor, class E (Epsilon))
- sup-35 (Regulator of microtubule dynamics protein 1)
- sup-5 (tRNA-Trp)
- supr-1 (SUPpressor of Rpm-1)
- swsn-3 (HMG box domain-containing protein)
- T02E1.9 (ncRNA)
- T03F7.14 (ncRNA)
- T03F7.8 (ncRNA)
- T06C12.16 (ncRNA)
- T19B4.8 (ncRNA)
- T19B4.9 (ncRNA)
- tasp-1 (TASPase homolog)
- ttll-4 (Tubulin polyglutamylase ttll-4)
- uncp-18 (Syntaxin-binding protein 1)
- VC5.2 (Laminin EGF-like domain-containing protein)
- W03C9.9 (ncRNA)
- W03H9.2 (RRM domain-containing protein)
- W09B6.4 (Elongator complex protein 5)
- wbp-4 (U1-type domain-containing protein)
- Y32B12B.4 (Lin-15A/B-like domain-containing protein)
- Y38F2AR.14 (ncRNA)
- Y38H8A.10 (ncRNA)
- Y41D4A.4 (Transmembrane 9 superfamily member)
- Y41D4A.6 (Amidase domain-containing protein;Glutamyl-tRNA(Gln) amidotransferase subunit A, mitochondrial)
- Y43F8C.22 (ncRNA)
- Y47D3A.1 (F-box C protein)
- Y48A6C.4 (Pre-rRNA-processing protein Ipi1 N-terminal domain-containing protein)
- Y50D4A.4 (Mic1 domain-containing protein)
- Y54E10A.10 (Ribosome production factor 2 homolog)
- Y62F5A.12 (Reverse transcriptase domain-containing protein)
- zipt-9 (Zinc transporter ZIP9)
- ZK265.10 (ncRNA)
- ZK994.7 (ncRNA)
- ZK994.t2 (tRNA-Lys)
